PSG5 (Homo sapiens): relations recorded in curated interaction databases

PSG5 interacts with NLGN3 (IntAct/BioGRID) [PMID 25464930]; PRPF40A (BIND/IntAct/BioGRID/HPRD) [PMID 15231748]; PSG1 (BioGRID) [PMID 26186194]; TIE1 (IntAct/BioGRID) [PMID 21982860].